# synaptic vesicle transport

Organism: Mus musculus
Source: miEAA, miRPathDB GO Biological process mature

microRNAs (1):
- mmu-miR-3964
